Relations of Homo sapiens ORC1 in curated interaction databases, through Pathway Commons

ORC1 interacts with ABL1 (IntAct) [PMID 17474147]; ADAMTS6 (BIND) [PMID 16109380]; AKT1S1 (BIND) [PMID 16109380]; APC (BIND) [PMID 16109380]; BAX (BIND) [PMID 16109380]; BBC3 (BIND) [PMID 16109380]; BLVRB (BIND) [PMID 16109380]; BNIP1 (BIND) [PMID 16109380]; BRD8 (BIND) [PMID 16109380]; C1QTNF2 (BIND) [PMID 16109380]; CAMK2A (BIND) [PMID 16109380]; CBX1 (IntAct/BioGRID) [PMID 26496610]; CBX5 (IntAct/DIP) [PMID 20689044]; CCNA1 (IntAct) [PMID 11931757]; CCNA2 (IntAct/BioGRID) [PMID 11931757, 26186194, 26496610, 28514442, 31160578, 33961781]; CCNB1 (BIND) [PMID 16109380]; CCNO (BIND) [PMID 16109380]; CD209 (BIND) [PMID 16109380]; CDC42EP5 (BIND) [PMID 16109380]; CDC45 (BioGRID) [PMID 12614612]; CDC5L (BIND/IntAct/BioGRID/HPRD) [PMID 15232106]; CDC6 (BIND/IntAct/BioGRID/HPRD) [PMID 9566895, 12614612, 15232106, 15684404]; CDC7 (BioGRID) [PMID 12614612]; CDIPT (IntAct/BioGRID) [PMID 26496610]; CDK1 (BioGRID) [PMID 31160578].
ORC1 interacts with CDK2 (IntAct/BioGRID/HPRD) [PMID 11931757, 31160578]; CDK7 (BIND) [PMID 16109380]; CDT1 (BIND/IntAct/BioGRID/HPRD) [PMID 15232106]; CHMP1B (IntAct/BioGRID) [PMID 26496610]; CIRBP (IntAct/BioGRID) [PMID 26496610]; CKS1B (BioGRID) [PMID 31160578]; CNOT3 (BIND) [PMID 16109380]; CSF2 (BIND) [PMID 16109380]; CSNK2B (BioGRID) [PMID 33961781]; CUL1 (BioGRID) [PMID 31160578]; CUL4A (BioGRID) [PMID 36688959]; CYTH2 (BIND) [PMID 16109380]; DBF4 (BioGRID) [PMID 12614612]; DIMT1 (IntAct/BioGRID) [PMID 26496610]; DOT1L (IntAct/BioGRID) [PMID 26496610]; DPP9 (BIND) [PMID 16109380]; DUSP1 (BIND) [PMID 16109380]; EGR1 (BIND) [PMID 16109380]; ELOB (IntAct/BioGRID) [PMID 26496610]; ERCC1 (BIND) [PMID 16109380]; ERCC2 (BIND) [PMID 16109380]; ERCC8 (BIND) [PMID 16109380]; ESR1 (IntAct/BioGRID) [PMID 31527615]; ESR2 (BioGRID) [PMID 29509190]; EXOSC2 (IntAct/BioGRID) [PMID 26496610].
ORC1 interacts with FGF1 (BIND) [PMID 16109380]; FGFR4 (BIND) [PMID 16109380]; FOSB (BIND) [PMID 16109380]; FOXD1 (BIND) [PMID 16109380]; FST (BIND) [PMID 16109380]; FTL (BioGRID) [PMID 33961781]; FUT3 (BIND) [PMID 16109380]; FYN (IntAct) [PMID 17474147]; GALNT10 (BIND) [PMID 16109380]; GDF15 (BIND) [PMID 16109380]; GIPC1 (BIND) [PMID 16109380]; GLRX (BIND) [PMID 16109380]; GOLGA2 (IntAct/BioGRID) [PMID 25416956]; GOLGA6L9 (IntAct/BioGRID) [PMID 32296183]; GPI (BIND) [PMID 16109380]; H2AC20 (BioGRID) [PMID 31160578]; H2BC21 (BioGRID) [PMID 31160578, 35271311]; H4C1 (IntAct/BioGRID) [PMID 22398447, 30804502, 31160578, 34581668]; H4C11 (IntAct/BioGRID) [PMID 22398447, 30804502, 31160578, 34581668]; H4C12 (IntAct/BioGRID) [PMID 22398447, 30804502, 31160578, 34581668]; H4C13 (IntAct/BioGRID) [PMID 22398447, 30804502, 31160578, 34581668]; H4C14 (IntAct/BioGRID) [PMID 22398447, 30804502, 31160578, 34581668]; H4C15 (IntAct/BioGRID) [PMID 22398447, 30804502, 31160578, 34581668]; H4C16 (IntAct/BioGRID) [PMID 22398447, 30804502, 31160578, 34581668]; H4C2 (IntAct/BioGRID) [PMID 22398447, 30804502, 31160578, 34581668].
ORC1 interacts with H4C3 (IntAct/BioGRID) [PMID 22398447, 30804502, 31160578, 34581668]; H4C4 (IntAct/BioGRID) [PMID 22398447, 30804502, 31160578, 34581668]; H4C5 (IntAct/BioGRID) [PMID 22398447, 30804502, 31160578, 34581668]; H4C6 (IntAct/BioGRID) [PMID 22398447, 30804502, 31160578, 34581668]; H4C8 (IntAct/BioGRID) [PMID 22398447, 30804502, 31160578, 34581668]; H4C9 (IntAct/BioGRID) [PMID 22398447, 30804502, 31160578, 34581668]; HARS2 (IntAct/BioGRID) [PMID 26496610]; HAVCR1 (BIND) [PMID 16109380]; HDAC3 (BIND) [PMID 16109380]; HMGA1 (IntAct/DIP) [PMID 18234858]; HNF4A (BIND) [PMID 14988562]; HNRNPM (BioGRID) [PMID 31160578]; ICAM1 (BIND) [PMID 16109380]; IER2 (BIND) [PMID 16109380]; IL11 (BIND) [PMID 16109380]; IL3 (BIND) [PMID 16109380]; IL4 (BIND) [PMID 16109380]; IL5 (BIND) [PMID 16109380]; IL9 (BIND) [PMID 16109380]; INSR (BIND) [PMID 16109380]; IRF1 (BIND) [PMID 16109380]; JUNB (BIND) [PMID 16109380]; JUND (BIND) [PMID 16109380]; KAT7 (BioGRID/HPRD) [PMID 10438470]; KCNE3 (BioGRID) [PMID 33961781].
ORC1 interacts with KCNJ14 (BIND) [PMID 16109380]; KLK3 (BIND) [PMID 16109380]; LARP7 (IntAct/BioGRID) [PMID 26496610]; LENG1 (BIND) [PMID 16109380]; LENG8 (BIND) [PMID 16109380]; LENG9 (BIND) [PMID 16109380]; LIG1 (BIND) [PMID 16109380]; LMNB2 (BIND) [PMID 16109380]; LRWD1 (IntAct/BioGRID) [PMID 26496610, 31160578]; MAP3K1 (BIND) [PMID 16109380]; MCM2 (BioGRID/HPRD) [PMID 12614612]; MCM4 (BioGRID) [PMID 12614612]; MCM5 (BIND/IntAct/BioGRID/HPRD) [PMID 15232106]; MCM6 (BioGRID) [PMID 12614612]; MCM7 (BioGRID/HPRD) [PMID 12614612]; MCM8 (HPRD) [PMID 15684404]; MGMT (BioGRID) [PMID 16226712]; MRM3 (IntAct/BioGRID) [PMID 26496610]; MRPL11 (IntAct/BioGRID) [PMID 26496610]; MRPS15 (IntAct/BioGRID) [PMID 26496610]; MSX2 (BIND) [PMID 16109380]; MYADM (BIND) [PMID 16109380]; MYC (BioGRID) [PMID 29467282, 36424410]; NDUFA3 (BIND) [PMID 16109380]; NFIL3 (BioGRID) [PMID 31160578].
ORC1 interacts with NPM1 (BIND) [PMID 16109380]; NR2F6 (BIND) [PMID 16109380]; OAZ1 (BIND) [PMID 16109380]; OBI1 (BioGRID) [PMID 31160578]; ONECUT1 (BIND) [PMID 14988562]; ORC2 (BIND/IntAct/DIP/BioGRID/HPRD) [PMID 10523313, 11323433, 11779870, 11931757, 12614612, 15232106 and 6 more]; ORC3 (BIND/IntAct/DIP/BioGRID/HPRD) [PMID 11323433, 15232106, 16549788, 17716973, 22398447, 26496610 and 1 more]; ORC4 (IntAct/DIP/BioGRID/HPRD) [PMID 10523313, 11323433, 12614612, 16549788, 17716973, 26496610 and 1 more]; ORC5 (BIND/IntAct/DIP/BioGRID/HPRD) [PMID 10523313, 12614612, 15232106, 16549788, 17716973, 22398447 and 2 more]; ORC6 (DIP/HPRD) [PMID 10523313, 16549788]; P4HA2 (BIND) [PMID 16109380]; PCDHGA7 (BIND) [PMID 16109380]; PDLIM4 (BIND) [PMID 16109380]; PHF3 (IntAct/BioGRID) [PMID 26496610]; PHF6 (IntAct/BioGRID) [PMID 26496610]; PHIP (IntAct/BioGRID) [PMID 26496610]; PIN1 (BIND) [PMID 16109380]; PIPSL (BioGRID) [PMID 33961781]; PNKP (BIND) [PMID 16109380]; POLE3 (IntAct/BioGRID) [PMID 26496610]; POU4F3 (BIND) [PMID 16109380]; PSMC4 (BIND) [PMID 16109380]; PSME3 (BioGRID) [PMID 31160578]; QPCTL (BIND) [PMID 16109380]; RAD50 (BIND) [PMID 16109380].
ORC1 interacts with RB1 (BioGRID) [PMID 21085491]; RBM10 (BioGRID) [PMID 31160578]; RFC3 (IntAct/BioGRID) [PMID 26496610]; RFWD3 (BioGRID) [PMID 33044890]; RHOBTB3 (BIND) [PMID 16109380]; RPA2 (BioGRID) [PMID 12614612]; RPS9 (BIND) [PMID 16109380]; SARS2 (BIND) [PMID 16109380]; SCAMP3 (IntAct/BioGRID) [PMID 26496610]; SEMA3A (HPRD) [PMID 10523313]; SIGLEC12 (BIND) [PMID 16109380]; SKP1 (BioGRID) [PMID 31160578]; SKP2 (IntAct/BioGRID/HPRD) [PMID 11931757, 31160578]; SLC22A4 (BIND) [PMID 16109380]; SLC22A5 (BIND) [PMID 16109380]; SNRPA (BIND) [PMID 16109380]; SNRPD2 (BIND) [PMID 16109380]; SPTBN4 (BIND) [PMID 16109380]; SRP72 (IntAct/BioGRID) [PMID 26496610]; TAF1 (BIND) [PMID 12808131]; TAF7 (BIND) [PMID 16109380]; TBC1D17 (BIND) [PMID 16109380]; TBXA2R (BIND) [PMID 16109380]; TCF7 (BIND) [PMID 16109380]; TERF2 (IntAct/BioGRID) [PMID 16799465, 18761675, 31160578].
ORC1 interacts with TERF2IP (BioGRID) [PMID 31160578]; TFPT (BIND) [PMID 16109380]; TGFB1 (BIND) [PMID 16109380]; TNFRSF1B (BioGRID) [PMID 33961781]; TOP3B (BioGRID) [PMID 35748872]; TP53 (BioGRID) [PMID 32807901]; TRDN (HPRD) [PMID 10523313, 12614612]; TRIM26 (IntAct/BioGRID) [PMID 26496610]; TSEN34 (BIND) [PMID 16109380]; TSG101 (IntAct) [PMID 19549727]; TTYH1 (BIND) [PMID 16109380]; UBB (IntAct) [PMID 11931757]; VIRMA (BioGRID) [PMID 29507755]; XAB2 (BIND) [PMID 16109380]; XPO1 (HPRD) [PMID 11716535]; XRCC5 (BioGRID) [PMID 12393188, 31160578]; XRCC6 (BioGRID) [PMID 31160578]; ZNF174 (IntAct/BioGRID) [PMID 26496610]; ZNF302 (BIND) [PMID 16109380]; ZNF366 (BIND) [PMID 16109380]; ZNF610 (BIND) [PMID 16109380]; ZNF613 (BIND) [PMID 16109380]; ZNF768 (IntAct/BioGRID) [PMID 26496610]; ZNF880 (BIND) [PMID 16109380].
ORC1 is in a complex with CDC6 (CORUM) [PMID 15448696]; GMNN (CORUM) [PMID 15448696]; ORC2 (IntAct/CORUM) [PMID 10945994, 11323433, 12045100, 14681455, 15618391, 16549788 and 1 more]; ORC3 (IntAct/CORUM) [PMID 10945994, 11323433, 12045100, 14681455, 15618391, 16549788 and 1 more]; ORC4 (IntAct/CORUM) [PMID 10945994, 11323433, 12045100, 14681455, 15618391, 16549788 and 1 more]; ORC5 (IntAct/CORUM) [PMID 10945994, 11323433, 12045100, 14681455, 15448696, 15618391 and 2 more]; ORC6 (IntAct/CORUM) [PMID 10945994, 11323433, 12045100, 14681455, 16549788, 32808929].